Organism: Drosophila melanogaster
Source: Gene Ontology annotations
Aspect: biological process
Evidence codes: IMP mutant phenotype

Genes annotated directly (2):
- p53 (p53): acts upstream of, IMP PMID:28945745
- Debcl (Death executioner Bcl-2): involved in, IMP PMID:28945745

GO term: positive regulation of programmed necrotic cell death
Any process that increases the frequency, rate or extent of programmed necrotic cell death.
Identifier: GO:0062100
Parent terms: is a positive regulation of programmed cell death; is a regulation of programmed necrotic cell death
Regulates: positively regulates programmed necrotic cell death
